# mitochondrial DNA repair

Organism: Homo sapiens
Source: miEAA, miRPathDB GO Biological process mature

microRNAs (2):
- hsa-miR-125b-5p
- hsa-miR-223-3p
